PMC8368024-41598 2021 96095 MOESM3 ESM.xlsx-Up-regulated cluster-Unnamed 0
Homo sapiens, Enrichr library Rummagene signatures

Study: PMC8368024
Set type: gene sets mined from supplementary tables of open-access papers
Resource: https://rummagene.com/

Labelled up (473):
ABTB1, ACHE, ACYP1, ADIPOR1, AGBL5, AIDA, AKR1C1, AKR1C2, AKR1C3, AKR1C4, AKT2, ALAS2, ALDH5A1, ALKBH5, AMFR, ANAPC16, ANK1, ANKH, ANKRD9, AP2M1, AQP1, ARF4, ATF4, ATG4D, ATP5F1E,
ATP5F1EP2, ATP5ME, ATP5MF, ATP5MK, ATP5PF, ATP5PO, AZIN1, BIRC2, BLOC1S1, BLOC1S2, BPGM, BSG, CALCOCO2, CAMLG, CARHSP1, CASC3, CBX3, CCDC91, CCNG1, CCNI, CCT4, CD59, CDC37, CDIPT, CDKL1,
CDKN2C, CGRRF1, CHMP3, CHMP5, CHPT1, CIAO2A, CISD2, CIZ1, CKS1B, CLCN3, CMBL, CNOT6, CNPPD1, CNTLN, COA8, COPS2, COPS3, COPS9, COQ7, COX7A2, COX7A2L, COX7A2P2, COX7B, COX7C, COXFA4,
CRAT, CREBL2, CRIPT, CSDE1, CTDNEP1, CTNNAL1, CYBRD1, CYCS, CZIB, DAP, DCAF10, DCAF11, DCAF6, DCAF8, DEPP1, DHX40, DNAJA2, DNAJB2, DPF3, DRAP1, DUS1L, DYNLL2, EEF1B2, EIF1, EIF1AX,
EIF1AY, EIF1B, EIF3B, EIF3J, ELOF1, EMC3, ENTPD5, ERMAP, ETF1, ETFA, ETFB, ETFRF1, FAM204A, FAM89B, FAU, FAXDC2, FBXL4, FBXO30, FBXO7, FBXO9, FBXW7, FDFT1, FEM1B, FIS1, FKBP1B,
FOXO4, FRA10AC1, FTL, FURIN, FZR1, GABARAPL2, GADD45A, GADD45B, GADD45G, GBA2, GCNT2, GDE1, GHITM, GID4, GID8, GKAP1, GNAS, GON4L, GPR146, GPX1, GPX4, GTF3A, H1-2, H2AC20, H2AC25,
H2AC4, H2AC8, H2BC11, H2BC18, H2BC5, H3C13, H3C14, H3C15, H3C2, H4C1, H4C11, H4C12, H4C13, H4C14, H4C15, H4C16, H4C2, H4C3, H4C4, H4C5, H4C6, H4C8, H4C9, HAGH, HDDC3,
HDGFL3, HEBP1, HES6, HK1, HMGB1, HPS1, HTRA2, ID1, IFI27, IFI27L1, IFI27L2, IFT20, IGBP1, IGBP1C, IGF2BP2, ING1, ISCA1, JTB, KCMF1, KCNH2, KCTD9, KEL, KLF10, KLHDC2, KLHL18,
KRT1, KXD1, LARP1B, LIMS2, LSM1, LY96, LYRM1, LZTFL1, MAFK, MAN1A2, MAN2A2, MAP1LC3B, MAP1LC3B2, MAP2K3, MAPKAPK2, MARCHF2, MARCHF6, MARCHF8, METTL22, METTL9, MIEN1, MIMS2, MORF4L1, MOSPD1, MPC2,
MPP1, MRPL43, MRPS15, MRPS21, MRPS7, MSI2, MST1, MST1L, MTURN, MVD, MXD4, MXI1, MYL6, MYNN, MZT2A, MZT2B, NAA10, NAA38, NAP1L4, NAPA, NDUFA1, NDUFA11, NDUFA2, NDUFA3, NDUFAF8,
NDUFB2, NEK1, NENF, NET1, NFU1, NNMT, NPRL3, NSUN3, NTAN1, NUDT2, OPA1, OPTN, ORC4, OSBP2, OSER1, OXSM, PA2G4, PALS2, PARK7, PBX1, PCBP2, PCGF5, PCIF1, PCMTD2, PCTP,
PDCL, PDK2, PERP, PFDN5, PI4K2B, PINK1, PLEKHA3, PNPLA2, POLE4, POLR2J, POLR2J2, POLR2J3, PPDPF, PPM1A, PPP1CB, PPP3R1, PPP6C, PPT2, PSEN2, PSKH1, PSMA7, PSMB7, PSMC3, PSMD9, PSME4,
PTK2, PTP4A2, PTRHD1, PTS, RAB13, RAB5IF, RAB6B, RAMP3, RBX1, RCL1, RCOR3, RETREG2, REXO2, RGS10, RHOB, RILP, RIOK3, RIPOR3, RMND5A, RNF103-CHMP3, RNF123, RNF139, RNF14, RNF187, RPL11,
RPL12, RPL13A, RPL14, RPL23, RPL24, RPL27, RPL30, RPL31, RPL32, RPL35A, RPL36, RPL39, RPL5, RPL6, RPL7, RPL9, RPLP1, RPS10, RPS11, RPS12, RPS13, RPS14, RPS15, RPS15A, RPS17,
RPS18, RPS19BP1, RPS20, RPS25, RPS27, RPS29, RPS3A, RPS5, RPS6KB2, RPS8, RPS9, RSL24D1, RTF2, RWDD1, SAP18, SCOC, SH3GLB2, SKP1, SLC18B1, SLC2A1, SLC48A1, SLC66A2, SLC6A9, SLC9D1, SLPI,
SMARCD3, SMIM1, SMIM5, SNF8, SNRPD2, SNRPN, SNURF, SNX3, SOD1, SPSB3, SRP14, SRSF3, ST13, ST13P4, ST13P5, STK11, STMP1, STRAP, STRN3, SUCO, SUDS3, SUMO3, SVIP, SYF2, SZRD1,
TAL1, TAX1BP1, TBC1D17, TBC1D25, TBCEL, TBL1XR1, TCEANC, TFDP1, TFDP3, TGM2, THOC7, TJP2, TM7SF2, TMA7, TMA7B, TMCC2, TMEM14B, TMEM14C, TMEM14DP, TMEM14EP, TMEM63B, TMEM9, TMOD1, TNIP1, TOMM7,
TPGS2, TPT1, TPT1P8, TRAK2, TRAPPC2L, TRIP12, TRIR, TRMT1, TSPAN17, TTC1, TTL, TUBB4B, TXNL1, UBA52, UBB, UBE2D2, UBE2D3, UBE2E3, UBE2H, UBE2M, UBE3B, UBL5, UBQLN1, ULK1, UQCR11,
UQCRQ, UROD, USP12, USP48, USP7, UXT, VCF1, VTI1B, WBP2, WDR13, WDR83OS, WNK1, XK, YIPF2, YIPF6, YPEL3, YPEL4, YPEL5, YY1AP1, ZBTB44, ZC3H6, ZER1, ZRANB1
